# PMC4147899-supp Btu446 Schacht Supplementary Material Revised final.pdf-9-POU5F1 POU5F1

Organism: Homo sapiens
Source: Enrichr library Rummagene transcription factors
Set type: gene sets mined from supplementary tables of open-access papers
Resource: https://rummagene.com/

Genes (44):
- ATF6 (activating transcription factor 6)
- CREM (cAMP responsive element modulator)
- E2F3 (E2F transcription factor 3)
- E2F7 (E2F transcription factor 7)
- EOMES (eomesodermin)
- ESR1 (estrogen receptor 1)
- ESRRA (estrogen related receptor alpha)
- ETV4 (ETS variant transcription factor 4)
- FOSL1 (FOS like 1, AP-1 transcription factor subunit)
- FOSL2 (FOS like 2, AP-1 transcription factor subunit)
- FOXC2 (forkhead box C2)
- FOXM1 (forkhead box M1)
- FOXP3 (forkhead box P3)
- GABPA (GA binding protein transcription factor subunit alpha)
- HAND2 (heart and neural crest derivatives expressed 2)
- HEY1 (hes related family bHLH transcription factor with YRPW motif 1)
- HLF (HLF transcription factor, PAR bZIP family member)
- HNF1A (HNF1 homeobox A)
- HNF1B (HNF1 homeobox B)
- HOXA5 (homeobox A5)
- HSF2 (heat shock transcription factor 2)
- MAZ (MYC associated zinc finger protein)
- MITF (melanocyte inducing transcription factor)
- MLXIPL (MLX interacting protein like)
- MYOG (myogenin)
- NCOA3 (nuclear receptor coactivator 3)
- NFIX (nuclear factor I X)
- NKX2-1 (NK2 homeobox 1)
- NR5A1 (nuclear receptor subfamily 5 group A member 1)
- OTX2 (orthodenticle homeobox 2)
- PBX1 (PBX homeobox 1)
- PITX1 (paired like homeodomain 1)
- PPARD (peroxisome proliferator activated receptor delta)
- SALL4 (spalt like transcription factor 4)
- SREBF1 (sterol regulatory element binding transcription factor 1)
- SREBF2 (sterol regulatory element binding transcription factor 2)
- TBP (TATA-box binding protein)
- TCF7 (transcription factor 7)
- TGIF1 (TGFB induced factor homeobox 1)
- THRB (thyroid hormone receptor beta)
- TRPS1 (transcriptional repressor GATA binding 1)
- YY1 (YY1 transcription factor)
- ZBTB17 (zinc finger and BTB domain containing 17)
- ZBTB7A (zinc finger and BTB domain containing 7A)

Study: PMC4147899
